# racemase and epimerase activity, acting on carbohydrates and derivatives

Organism: Caenorhabditis elegans
Source: Gene Ontology annotations
Aspect: molecular function
Evidence codes: IEA electronic annotation

Catalysis of a reaction that alters the configuration of one or more chiral centers in a carbohydrate molecule.

Genes annotated directly (1):
- F08F8.7 (Ribulose-phosphate 3-epimerase): enables, IEA

Further genes annotated to more specific terms (5):
rml-3, Y19D10A.16, C01B4.6, hse-5, gale-1

Identifier: GO:0016857
Parent terms: is a racemase and epimerase activity
Child terms with annotated genes: UDP-N-acetylglucosamine 4-epimerase activity (1); UDP-glucose 4-epimerase activity (1); aldose 1-epimerase activity (2); D-ribulose-phosphate 3-epimerase activity (1); dTDP-4-dehydrorhamnose 3,5-epimerase activity (1); heparosan-N-sulfate-glucuronate 5-epimerase activity (1)
